Distal muscle weakness
Homo sapiens, DisGeNET, all sources

UMLS: C0427065
Class: Finding

Score 0.1 to 0.3 (117):
AARS1 ABCA1 ACTA1 BIN1 ANG ATP7A COL6A1 COL6A2 COL6A3 COL7A1 CRYAB DCTN1 DES DGUOK DYNC1H1 DNM2 DPAGT1 TYMP EGR2 FUS GARS1 GFPT1 GJB1 GRIA3 HK1
HNRNPA1 HNRNPA2B1 HSPB1 IGHMBP2 LAMB2 LMNA ATXN3 MPV17 MPZ MUSK MYH7 NAGA NEFL PMP22 POLG PRPS1 RELA RFC1 SOX10 TIA1 TK2 TTN VCP XRCC1 RAB7A
PABPN1 GAN DYSF COLQ YARS1 SQSTM1 MTMR2 AIFM1 MYOT LITAF SPTLC2 MATR3 FIG4 MFN2 GNE SIGMAR1 NDRG1 FBLN5 SPTLC1 PNPLA6 AFG3L2 CHP1 SETX KIF1B BICD2
TARDBP SACS HSPB8 BSCL2 FLVCR1 TBK1 GMPPB LRP12 RRM2B DCAF8 DHH PTRH2 MAP3K20 GDAP1 GTPBP2 DARS2 VPS13D JPH1 PLEKHG5 PRX TRPV4 ELOVL5 SLC5A7 INF2 REEP1
COA7 ZFTA SH3TC2 MYH14 SPG11 SBF2 MED25 C19orf12 ALG2 LRSAM1 ADSS1 SYT2 ALG14 C9orf72 ANO5 CHCHD10 TTN-AS1
